Organism: Danio rerio
Source: Gene Ontology annotations
Aspect: molecular function
Evidence codes: IBA biological aspect of ancestor; IDA direct assay; IEA electronic annotation; IGI genetic interaction

Genes annotated directly (3):
- bsnd (barttin CLCNK type accessory subunit beta): enables, IDA PMID:31177533; IGI with clcnk PMID:31177533
- slc25a14 (solute carrier family 25 member 14): enables, IBA
- slc26a10 (solute carrier family 26 member 10): enables, IBA

Genes annotated directly: enables, IEA (7):
- clcn1a (chloride voltage-gated channel 1a)
- clcn1b (chloride voltage-gated channel 1b)
- clcn2b (chloride voltage-gated channel 2b)
- clcn3 (Cl-/H+ antiporter 3)
- clcn5a (Cl-/H+ antiporter 5a)
- clcn5b (Cl-/H+ antiporter 5b)
- clcn6 (Cl-/H+ antiporter 6)

Further genes annotated to more specific terms (73):
abcc4 ano2a ano2b best1 best2 best4 cftr clcc1 clic2 clic6 gabra1 gabrb1 gabrb2a gabrb3 gabrb4 gabrd gabrg2 gabrp gabrr1 gabrr2a gabrr3b gabrz glra1 glra3 glra4a
glrba mfsd8 pacc1 si:ch211-117c9.5 si:ch211-132b12.2 si:ch211-132b12.3 si:ch211-132b12.6 slc12a1 slc12a10.1 slc12a10.2 slc12a10.3 slc12a2 slc12a2l slc12a3 slc12a4 slc12a5a slc12a5b slc12a6 slc12a7a slc12a7b slc12a8 slc12a9 slc17a6a slc17a6b slc17a8
slc18a2 slc26a1 slc26a2 slc26a4 slc26a5 slc26a6.2 slc26a6l2 slc4a2a slc4a2b slc4a3 slc6a1a slc6a1l slc6a2 slc6a22.1 slc6a6a slc6a8 ttyh1 ttyh2 ttyh2l ttyh3a ttyh3b zgc:153039 zgc:158427

GO term: chloride transmembrane transporter activity
Enables the transfer of chloride ions from one side of a membrane to the other.
Identifier: GO:0015108
Synonyms: chloride ion transmembrane transporter activity
Parent terms: is a monoatomic anion transmembrane transporter activity
Child terms with annotated genes: chloride channel activity (42); chloride:monoatomic cation symporter activity (28); chloride:proton antiporter activity (1); chloride:bicarbonate antiporter activity (9); sulfate:chloride antiporter activity (1); oxalate:chloride antiporter activity (1)
